# Epithelial Cell Large Intestine Colon CL:0002253

Organism: Mus musculus
Source: Enrichr library Tabula Muris
Set type: marker genes of a cell type
Resource: https://tabula-muris.ds.czbiohub.org/

Genes (88):
- Cd44 (CD44 antigen)
- Rps2 (ribosomal protein S2)
- Ccnd1 (cyclin D1)
- Rpl35a (ribosomal protein L35A)
- Spc24 (SPC24, NDC80 kinetochore complex component, homolog (S. cerevisiae))
- Lsm7 (LSM7 homolog, U6 small nuclear RNA and mRNA degradation associated)
- Sox4 (SRY (sex determining region Y)-box 4)
- Stmn1 (stathmin 1)
- Dmbt1 (deleted in malignant brain tumors 1)
- Nap1l1 (nucleosome assembly protein 1-like 1)
- Fgfr4 (fibroblast growth factor receptor 4)
- Kcnn4 (potassium intermediate/small conductance calcium-activated channel, subfamily N, member 4)
- Notch1 (notch 1)
- Kcnq1 (potassium voltage-gated channel, subfamily Q, member 1)
- Myb (Myb proto-oncogene, transcription factor)
- Ube2c (ubiquitin-conjugating enzyme E2C)
- Hspe1 (heat shock protein 1 (chaperonin 10))
- Hmgn1 (high mobility group nucleosomal binding domain 1)
- Csrp2 (cysteine and glycine-rich protein 2)
- Kcne3 (potassium voltage-gated channel, Isk-related subfamily, gene 3)
- CLCA4
- Hspd1 (heat shock protein 1 (chaperonin))
- Nqo1 (NAD(P)H dehydrogenase, quinone 1)
- Mgst1 (microsomal glutathione S-transferase 1)
- Rps8 (ribosomal protein S8)
- Rpl36 (ribosomal protein L36)
- Rps26 (ribosomal protein S26)
- Paics (phosphoribosylaminoimidazole carboxylase, phosphoribosylaminoribosylaminoimidazole, succinocarboxamide synthetase)
- Rps15 (ribosomal protein S15)
- Vav3 (vav guanine nucleotide exchange factor 3)
- Ano6 (anoctamin 6)
- Aqp4 (aquaporin 4)
- Snrpf (small nuclear ribonucleoprotein polypeptide F)
- Isyna1 (myo-inositol 1-phosphate synthase A1)
- Otc (ornithine transcarbamylase)
- Rpsa (ribosomal protein SA)
- Cnn3 (calponin 3, acidic)
- Sema5a (sema domain, seven thrombospondin repeats (type 1 and type 1-like), transmembrane domain (TM) and short cytoplasmic domain, (semaphorin) 5A)
- Rpl37a (ribosomal protein L37a)
- Rpl32 (ribosomal protein L32)
- Nucleolin (nucleolin multifunctional protein)
- Gsta4 (glutathione S-transferase, alpha 4)
- Sult1a1 (sulfotransferase family 1A, phenol-preferring, member 1)
- Atad3a (ATPase family, AAA domain containing 3A)
- Snrpd2 (small nuclear ribonucleoprotein D2)
- Aadac (arylacetamide deacetylase)
- Rps18 (ribosomal protein S18)
- Arid5b (AT-rich interaction domain 5B)
- Aldob (aldolase B, fructose-bisphosphate)
- Aqp1 (aquaporin 1)
- Noxa1 (NADPH oxidase activator 1)
- Mybbp1a (MYB binding protein (P160) 1a)
- Edn1 (endothelin 1)
- Rpl8 (ribosomal protein L8)
- Rpl10a (ribosomal protein L10A)
- Ccdc34 (coiled-coil domain containing 34)
- Hmgb2 (high mobility group box 2)
- Hes1 (hes family bHLH transcription factor 1)
- Mthfd1 (methylenetetrahydrofolate dehydrogenase (NADP+ dependent), methenyltetrahydrofolate cyclohydrolase, formyltetrahydrofolate synthase)
- Gstm3 (glutathione S-transferase, mu 3)
- Rps5 (ribosomal protein S5)
- Gpx2 (glutathione peroxidase 2)
- Hmgcs2 (3-hydroxy-3-methylglutaryl-Coenzyme A synthase 2)
- Rps19 (ribosomal protein S19)
- Cftr (CF transmembrane conductance regulator)
- Gjb3 (gap junction protein, beta 3)
- Acsm3 (acyl-CoA synthetase medium-chain family member 3)
- Rpl13a (ribosomal protein L13A)
- Rpl12 (ribosomal protein L12)
- Rps12 (ribosomal protein S12)
- Nlrp6 (NLR family, pyrin domain containing 6)
- Rpl28 (ribosomal protein L28)
- Hells (helicase, lymphoid specific)
- Lig1 (ligase I, DNA, ATP-dependent)
- Hao2 (hydroxyacid oxidase 2)
- Rpl13 (ribosomal protein L13)
- Rpl35 (ribosomal protein L35)
- Mcm6 (minichromosome maintenance complex component 6)
- Cdca7 (cell division cycle associated 7)
- Cenpf (centromere protein F)
- Mif (macrophage migration inhibitory factor (glycosylation-inhibiting factor))
- Slc22a1 (solute carrier family 22 (organic cation transporter), member 1)
- Birc5 (baculoviral IAP repeat-containing 5)
- Mki67 (antigen identified by monoclonal antibody Ki 67)
- Shmt1 (serine hydroxymethyltransferase 1 (soluble))
- Ptma (prothymosin alpha)
- Rps28 (ribosomal protein S28)
- Lmnb1 (lamin B1)
